# inorganic cation transmembrane transporter activity (GO:0022890)

Organism: Homo sapiens
Source: miEAA, GO Annotations indirect mature

microRNAs (145):
hsa-miR-4421, hsa-miR-3689c, hsa-miR-10a-5p, hsa-miR-34b-3p, hsa-miR-6851-5p, hsa-miR-3689d, hsa-miR-3655, hsa-miR-4537, hsa-miR-1250-3p, hsa-miR-153-5p, hsa-miR-2682-3p, hsa-miR-3666, hsa-miR-18a-3p, hsa-miR-6778-5p, hsa-miR-7847-3p, hsa-miR-4728-5p, hsa-miR-301b-3p, hsa-miR-4515, hsa-miR-217-5p, hsa-miR-548aj-5p, hsa-miR-6499-3p, hsa-miR-541-5p, hsa-miR-548x-5p, hsa-miR-2276-5p, hsa-miR-134-3p,
hsa-miR-6762-5p, hsa-miR-34b-5p, hsa-miR-6779-5p, hsa-miR-377-5p, hsa-miR-6084, hsa-miR-4432, hsa-miR-6880-5p, hsa-miR-1228-3p, hsa-miR-2682-5p, hsa-miR-6086, hsa-miR-6877-3p, hsa-miR-4659b-3p, hsa-miR-6883-5p, hsa-miR-675-5p, hsa-miR-224-5p, hsa-miR-877-5p, hsa-miR-130a-5p, hsa-miR-24-3p, hsa-miR-4654, hsa-miR-3194-5p, hsa-miR-6073, hsa-miR-548aw, hsa-miR-1227-5p, hsa-miR-3190-5p, hsa-miR-23a-3p,
hsa-miR-6516-5p, hsa-miR-4701-5p, hsa-miR-4755-5p, hsa-miR-6892-3p, hsa-miR-7977, hsa-miR-6757-3p, hsa-miR-10b-5p, hsa-miR-657, hsa-miR-5696, hsa-miR-632, hsa-miR-548s, hsa-miR-449c-5p, hsa-miR-6781-3p, hsa-miR-6788-3p, hsa-miR-23c, hsa-miR-548g-5p, hsa-miR-3124-3p, hsa-miR-642a-5p, hsa-miR-6758-3p, hsa-miR-6875-3p, hsa-miR-410-3p, hsa-miR-19a-3p, hsa-miR-324-3p, hsa-miR-4769-5p, hsa-miR-128-1-5p,
hsa-miR-4659a-3p, hsa-miR-1468-3p, hsa-miR-4671-3p, hsa-miR-548f-5p, hsa-miR-4715-3p, hsa-miR-6849-3p, hsa-miR-142-3p, hsa-miR-4497, hsa-miR-3926, hsa-miR-4640-5p, hsa-miR-455-3p, hsa-miR-6819-3p, hsa-miR-4295, hsa-miR-130a-3p, hsa-miR-346, hsa-miR-6134, hsa-miR-580-5p, hsa-miR-3689b-3p, hsa-miR-6785-5p, hsa-miR-7161-5p, hsa-miR-6780a-5p, hsa-miR-128-2-5p, hsa-miR-579-3p, hsa-miR-1913, hsa-miR-548u,
hsa-miR-454-3p, hsa-miR-4756-3p, hsa-miR-4318, hsa-miR-205-5p, hsa-miR-4284, hsa-miR-4726-5p, hsa-miR-5006-3p, hsa-miR-6893-5p, hsa-miR-6799-5p, hsa-miR-4288, hsa-miR-664b-3p, hsa-miR-1273h-5p, hsa-miR-383-3p, hsa-miR-6807-3p, hsa-miR-1231, hsa-miR-1233-5p, hsa-miR-130b-3p, hsa-miR-30b-3p, hsa-miR-5699-3p, hsa-miR-4746-3p, hsa-miR-6732-3p, hsa-miR-329-5p, hsa-miR-4446-5p, hsa-miR-301a-3p, hsa-miR-23b-3p,
hsa-miR-215-5p, hsa-miR-940, hsa-miR-3689a-3p, hsa-miR-339-5p, hsa-miR-4648, hsa-miR-149-3p, hsa-miR-6808-5p, hsa-miR-96-5p, hsa-miR-941, hsa-miR-19b-3p, hsa-miR-6845-5p, hsa-miR-4736, hsa-miR-30c-5p, hsa-miR-6511a-5p, hsa-miR-3919, hsa-miR-4423-3p, hsa-miR-4466, hsa-miR-1910-3p, hsa-miR-7106-5p, hsa-miR-192-5p
